microRNA set: NONMMUG012545
Species: Mus musculus
Database: miEAA, NPInter mature

microRNAs (4):
- mmu-miR-495-3p
- mmu-miR-7220-3p
- mmu-miR-1224-5p
- mmu-miR-1192
